Transcription factor: NR1D1 (nuclear receptor subfamily 1 group D member 1)
Species: Homo sapiens
Database: ChEA3 tissue library, lung
Content: genes co-expressed with the factor in samples of this tissue

Co-expressed genes (300):
NCBP2AS2, SMIM29, NXT1, ZNRD2, NTMT1, FAM174C, ZNHIT2, ATP5F1D, CLPP, DCXR, HMCES, GS1-124K5.12, MIF, METTL26, SNAPC2, RTL8A, CLIC1, CDC26, COMMD5, RCE1, SELENOH, CIB1, TFPT, SCAND1, BCL7B,
NDUFB9, PQBP1, TRMT112, ALKBH6, EXOSC4, NDUFB7, MED10, RPS19BP1, MRPS24, RNF113A, MYDGF, RP11-208G20.2, TXN2, CYC1, SF3B5, LSM10, VKORC1, COX8A, ZNF524, SDHB, TMEM216, ELOF1, BANF1, NOP16, C19orf53,
UPP1, TP53RK, ALDOA, TMEM101, DNTTIP1, EIF4EBP1, DPM2, INTS12, PSPHP1, CDK2AP2, RPP21, POLE4, PUSL1, PIM3, NOSIP, DBNDD2, SDF2, LAGE3, MRPL34, NDUFA8, CYSTM1, DAD1, LAMTOR2, PPP1R11, PIH1D1,
DGUOK, BLOC1S4, PUF60, LMAN2, BID, DEDD2, SLC39A4, WDR83OS, GRPEL1, COX20P1, MRPL2, SHARPIN, STRA13, TXNDC12, NDUFC1, AURKAIP1, RNF5, ZNF511, MRPL28, CCDC85B, TUT1, BEX5, TMEM179B, NOB1, PSMA7,
CREB3, RP4-756H11.5, NDUFA13, DHPS, MRPL54, SIVA1, TMEM208, MRPS34, NDUFAB1, TRIM47, COPE, BAD, IDH3G, NELFE, TMEM11, PDCL3, UQCC4, DDIT4, FBXL15, MRPL18, BUD31, CD320, EIF4EP2, DPAGT1, PPP4C,
UQCC3, NTHL1, OCIAD2, MRPL55, C11orf68, YIF1A, SRPRB, NAPRT, GLRX2, SAP18, MYG1, MICOS13, RPL36AL, LSM2, TECR, PSMD7, CDK5, MDP1, STX10, RHBDD2, LYPLA2, NDUFS8, FDX2, RIPK2, AC024592.12,
TMEM126A, PSMB3, RP11-572P18.1, SPATA2, ATP5MC1, MVB12A, MLST8, CUTA, ZNF296, CIAO2B, OTUB1, YDJC, GPKOW, CTB-50E14.5, PSMD13, PTRH2, DGCR6L, TNIP2, DCPS, ATP5ME, MRPL36, SERTAD1, PSMC1P1, IMP3, CSNK2B,
ATRAID, PDCD2L, PMAIP1, RP11-440K22.1, LL22NC03-80A10.6, NUBP1, ZNF706, NOL7, SNRPD2, TTC9C, ADAP1, AL161905.1, RPL7P32, PRSS3, EIF3I, NOP10, NDUFA11, MPV17L2, RPL26L1, CHMP2A, EXOSC7, UQCRFS1P1, COX4I1, TMED1, RP11-134K1.2,
ELOB, ADRM1, PIGT, SYS1, TIFA, FTSJ1, POLR1H, ING2, HDHD5, NEDD8, RPS3AP6, OXLD1, ROMO1, PHLDA2, NME3, HIGD2A, PFDN1, TMEM205, EIF4A3, SNRPC, UBL7, DDX56, ZNF581, RNF103-CHMP3, MAD2L2,
PWWP2B, CCDC124, B4GALT3, NFKBIE, CCDC167, ARL4A, CXCL1, MAF1, FAM89B, TRPT1, SGF29, AC090804.1, TBL3, BCKDHA, ULBP2, SIAH2, EMC9, SURF2, RP11-134E15.2, EIF3FP3, RP11-270C12.3, RTCB, HIKESHI, PPIAP21, KRT10-AS1,
LSM12P1, DALRD3, DRG1, CIART, DNAJC30, FKBPL, HSD17B10, TOMM6, MRPS12, PRELID1, PRR7, NGDN, TNFSF9, NOC4L, MRPL32, ZNF212, LSM4, MRPL10, CCDC12, GNA15, ADIRF, GADD45GIP1, MRPS14, TIMM29, ERAL1,
POLR2H, TOMM34, KRT10, LIN37, GEMIN7, TRAPPC2B, SLC25A39, LCMT1, UQCRQ, TMSB10P1, FAM162A, TBCC, TIMM10, MDH2, FKBP2, ACOT1, NDUFV2P1, EMP3, STYXL1, DUSP14, NDUFB8, SLC7A5P2, ANAPC11, PEMT, ACD
